Curated gene-disease associations, DisGeNET
Organism: Homo sapiens

3-methylglutaconic aciduria type IV with sensorineural deafness, encephalopathy and Leigh-like syndrome: SERAC1
3C syndrome: WASHC5, CCDC22
46, XX Disorders of Sex Development: NR3C1
46, XY Disorders of Sex Development: NR5A1, LHCGR, CYP11A1
46, XY Sex Reversal 5: CBX2
46,XX SEX REVERSAL 3: SOX3
46,XX SEX REVERSAL 4: NR5A1
46,XY Disorder of Sex Development Due To LH Defects: LHCGR
46,XY Gonadal Dysgenesis, Complete or Partial, DHH-Related: DHH
46,XY SEX REVERSAL 6: MAP3K1
46,XY SEX REVERSAL 9: ZFPM2
46,XY Sex Reversal 3: NR5A1, CYP11A1, LHCGR
46,Xy Gonadal Dysgenesis, Complete, Sry-Related: SRY
46,Xy Gonadal Dysgenesis, Partial, With Minifascicular Neuropathy: DHH
5-Alpha Reductase Deficiency: SRD5A2
5-oxoprolinase deficiency: OPLAH
5q-syndrome: RPS14
5q14.3 microdeletion syndrome: MEF2C
5q35 microduplication syndrome: NSD1
6 alpha mercaptopurine sensitivity: TPMT
6-pyruvoyl-tetrahydropterin synthase deficiency: PTS
6q terminal deletion syndrome: ERMARD
7-Dehydrocholesterol Reductase Deficiency: DHCR7
7q31 microdeletion syndrome: FOXP2
8p11.2 deletion syndrome: ANK1
9q22.3 Microdeletion: PTCH1
ABCD syndrome: EDNRB
ABDOMINAL OBESITY-METABOLIC SYNDROME 1: MTTP
ABDOMINAL OBESITY-METABOLIC SYNDROME 3: DYRK1B
ABLEPHARON-MACROSTOMIA SYNDROME: TWIST2
ACHROMATOPSIA 4: GNAT2
ACHROMATOPSIA 7: ATF6
ACNE INVERSA, FAMILIAL, 1: NCSTN
ACNE INVERSA, FAMILIAL, 2, WITH OR WITHOUT DOWLING-DEGOS DISEASE: PSENEN
ACNE INVERSA, FAMILIAL, 3: PSEN1
ACRODYSOSTOSIS 1 WITH OR WITHOUT HORMONE RESISTANCE: PRKAR1A, PDE4D
ACRODYSOSTOSIS 2 WITH OR WITHOUT HORMONE RESISTANCE: PDE4D, PRKAR1A
ACROFACIAL DYSOSTOSIS, CINCINNATI TYPE: POLR1A
ACROMELIC FRONTONASAL DYSOSTOSIS: ZSWIM6
ACROMESOMELIC DYSPLASIA, DEMIRHAN TYPE: BMPR1B
